# peptidyl-lysine 3-dioxygenase activity

Organism: Homo sapiens
Source: Gene Ontology annotations
Aspect: molecular function
Evidence codes: EXP inferred from experiment; IDA direct assay; IEA electronic annotation

Catalysis of the reaction: protein L-lysine + 2-oxoglutarate + O2 = protein 3-hydroxy-L-lysine + succinate + CO2.

Genes annotated directly (1):
- JMJD7 (jumonji domain containing 7): enables, EXP PMID:29915238; IDA PMID:29915238; IDA PMID:35410347; IEA

Identifier: GO:0106155
Parent terms: is a 2-oxoglutarate-dependent dioxygenase activity; is a catalytic activity, acting on a protein
